Organism: Homo sapiens
Source: Enrichr library Rummagene transcription factors
Set type: gene sets mined from supplementary tables of open-access papers
Resource: https://rummagene.com/

Genes (13):
ADAM17, ADAMTS1, DUSP1, FOXC2, GMPS, GPR135, JUNB, LONRF3, MRPL3, NOLC1, RHOB, SPRY1, STC1

Gene set: PMC10363146-41598 2023 38681 MOESM1 ESM.pdf-1-KLF10 KLF10
Study: PMC10363146
